Disease: Hemoglobin H disease
Species: Homo sapiens
Database: Orphanet rare diseases and associated genes
Description: An intermediate form of alpha-thalassemia characterized by increased hemolysis and mild to severe anemia with marked microcytosis and hypochromia. Hemoglobin H disease (HbH) disease belongs to the group of nontransfusion-dependent thalassemia.
Identifier: ORPHA:93616
Parent terms: is a Alpha-thalassemia; is a Pituitary hormone deficiency secondary to storage disease

Associated genes (2):
- HBA1 (hemoglobin subunit alpha 1): disease-causing germline mutation(s)
- HBA2 (hemoglobin subunit alpha 2): disease-causing germline mutation(s)
